GO term: regulation of hydrogen peroxide metabolic process
Species: Drosophila melanogaster
Database: Gene Ontology annotations
Description: Any process that modulates the frequency, rate or extent of the chemical reactions and pathways involving hydrogen peroxide.
Identifier: GO:0010310
Synonyms: regulation of hydrogen peroxide metabolism
Parent terms: is a regulation of reactive oxygen species metabolic process
Regulates: regulates hydrogen peroxide metabolic process
Aspect: biological process
Evidence codes: IMP mutant phenotype

Genes annotated directly (1):
- dj-1beta (dj-1beta): involved in, IMP PMID:22983063
